# Progenitor cell, Undefined

Organism: Homo sapiens
Source: CellMarker 2.0
Tissue: Undefined
Condition: normal

Marker genes (22):
- AZU1 (azurocidin 1): experiment (PMID 32614947)
- CD38 (CD38 molecule): experiment (PMID 35108499)
- CD44 (CD44 molecule (IN blood group)): experiment (PMID 32614947)
- CD9 (CD9 molecule): experiment (PMID 32614947)
- EPCAM (epithelial cell adhesion molecule): experiment (PMID 32614947)
- FLOT2 (flotillin 2): reported as ESA; experiment (PMID 20027313)
- GATA2 (GATA binding protein 2): experiment (PMID 32614947)
- GP9 (glycoprotein IX platelet): experiment (PMID 32614947)
- GYPA (glycophorin A (MNS blood group)): experiment (PMID 32614947)
- ICAM2 (intercellular adhesion molecule 2): experiment (PMID 32614947)
- ITGB2 (integrin subunit beta 2): reported as CD18; experiment (PMID 32614947)
- KIT (KIT proto-oncogene, receptor tyrosine kinase): experiment (PMID 32614947)
- KLF1 (KLF transcription factor 1): experiment (PMID 32614947)
- MPL (MPL proto-oncogene, thrombopoietin receptor): experiment (PMID 33068522)
- NKX6-1 (NK6 homeobox 1): reported as NKX6.1; experiment (PMID 31068696)
- Nucleostemin: experiment (PMID 25209720)
- PDX1 (pancreatic and duodenal homeobox 1): experiment (PMID 31068696)
- PF4 (platelet factor 4): experiment (PMID 32614947)
- PRNT3: experiment (PMID 32614947)
- PROCR (protein C receptor): experiment (PMID 20027313)
- PTF1A (pancreas associated transcription factor 1a): experiment (PMID 31068696)
- SPINK2 (serine peptidase inhibitor Kazal type 2): experiment (PMID 33068522)

Papers: Multiple lineages of human breast cancer stem/progenitor cells identified by profiling with stem cell markers. PloS one 2009 (PMID 20027313) | Essential role of the cancer stem/progenitor cell marker nucleostemin for indole-3-carbinol anti-proliferative responsiveness in human breast cancer cells. BMC biology 2014 (PMID 25209720) | Charting cellular identity during human in vitro β-cell differentiation. Nature 2019 (PMID 31068696) | Single-cell analyses and machine learning define hematopoietic progenitor and HSC-like cells derived from human PSCs. Blood 2020 (PMID 32614947) | A Highly Scalable Method for Joint Whole-Genome Sequencing and Gene-Expression Profiling of Single cell. Molecular cell 2020 (PMID 33068522) | Mapping transcriptomic vector fields of single cells. Cell 2022 (PMID 35108499)
